multiple epiphyseal dysplasia 6
Rattus norvegicus, Alliance of Genome Resources disease annotations

A multiple epiphyseal dysplasia due to collagen 9 anomaly that has material basis in heterozygous mutation in the COL9A1 gene on chromosome 6p13.

Identifier: DOID:0070301
Synonyms: EDM6
Parent terms: is a autosomal dominant disease; is a multiple epiphyseal dysplasia due to collagen 9 anomaly
Evidence codes: IEA electronic annotation

Associated genes (1):
- Col9a1 (collagen type IX alpha 1 chain): implicated via orthology, IEA based on COL9A1 (Hsa)
